# Wieacker-Wolff syndrome

Organism: Xenopus laevis
Source: Alliance of Genome Resources disease annotations
Evidence codes: IEA electronic annotation

A syndromic X-linked intellectual disability characterized by severe intellectual deficit, microcephaly, exotropia, distal muscle wasting and low digital arches that has material basis in variation in chromosomal region Xq13-q22.

Associated genes (2):
- zc4h2.L (zinc finger, C4H2 domain containing L homeolog): implicated via orthology, IEA based on ZC4H2 (Hsa)
- zc4h2.S (zinc finger, C4H2 domain containing S homeolog): implicated via orthology, IEA based on ZC4H2 (Hsa)

Identifier: DOID:0060815
Synonyms: contractures of feet, muscle atrophy, and oculomotor apraxia; MCS; Miles-Carpenter syndrome; Miles-Carpenter X-linked mental retardation syndrome; MRXS4; oculomotor apraxia, with congenital contractures and muscle atrophy
Parent terms: is a apraxia; is a syndromic X-linked intellectual disability; is a X-linked recessive disease; is a syndrome; is a ophthalmoplegia; is a muscular atrophy; is a Contracture
